GO term: ATPase complex
Species: Drosophila melanogaster
Database: Gene Ontology annotations
Description: A protein complex which is capable of ATPase activity.
Identifier: GO:1904949
Parent terms: is a catalytic complex
Child terms with annotated genes: proton-transporting V-type ATPase complex (39); SWI/SNF superfamily-type complex (60); cytosolic [4Fe-4S] assembly scaffold complex (2); ESCRT IV complex (2)
Aspect: cellular component
Evidence codes: IBA biological aspect of ancestor; IPI physical interaction; NAS non-traceable author statement

Genes annotated directly (7):
- CG42383 (uncharacterized protein): part of, IBA
- CtBP (C-terminal Binding Protein): part of, IPI PMID:22426536
- Iswi (Imitation SWI): part of, IPI PMID:22426536
- p47 (p47): part of, IBA
- Pex1 (Peroxin 1): part of, NAS PMID:22758915
- Pex6 (Peroxin 6): part of, NAS PMID:22758915
- tou (toutatis): part of, IPI PMID:22426536

Further genes annotated to more specific terms (100):
- Gas41 (Gas41)
- brm (brahma)
- ATP6AP2 (ATPase H+ transporting accessory protein 2)
- Ino80 (INO80 complex subunit)
- CG33695 (uncharacterized protein)
- Bap170 (Brahma associated protein 170kD)
- e(y)3 (enhancer of yellow 3)
- E(bx) (Enhancer of bithorax)
- Vha16-3 (Vacuolar H[+] ATPase 16kD subunit 3)
- Vha16-1 (Vacuolar H[+] ATPase 16kD subunit 1)
- VhaPPA1-2 (Vacuolar H[+] ATPase PPA1 subunit 2)
- Vha68-1 (Vacuolar H[+] ATPase 68kD subunit 1)
- CG5421 (uncharacterized protein)
- polybromo (polybromo)
- Vha68-3 (Vacuolar H[+] ATPase 68kD subunit 3)
- osa (osa)
- Bap55 (Brahma associated protein 55kD)
- BCL7-like (BCL7-like)
- CG12659 (uncharacterized protein)
- Vta1 (Vesicle trafficking 1)
- pont (pontin)
- MrgBP (MRG/MORF4L binding protein)
- Vha36-1 (Vacuolar H[+] ATPase 36kD subunit 1)
- CG8677 (uncharacterized protein)
- Vha13 (Vacuolar H[+] ATPase 13kD subunit)
- Bap111 (Brahma associated protein 111kD)
- VhaPPA1-1 (Vacuolar H[+] ATPase PPA1 subunit 1)
- Hcf (Host cell factor)
- MBD-like (Methyl-CpG binding domain protein-like)
- CG32202 (uncharacterized protein)
- VhaM9.7-a (Vacuolar H[+] ATPase M9.7 subunit a)
- Mi-2 (Mi-2)
- Rcd5 (Reduction in Cnn dots 5)
- Nurf-38 (Nucleosome remodeling factor - 38kD)
- CG18004 (uncharacterized protein)
- VhaAC45 (Vacuolar H[+] ATPase AC45 accessory subunit)
- DMAP1 (DNA methyltransferase 1 associated protein 1)
- Vha100-1 (Vacuolar H[+] ATPase 100kD subunit 1)
- Chrac-16 (Chromatin accessibility complex 16kD protein)
- Vps4 (Vacuolar protein sorting 4)
- Vha100-2 (Vacuolar H[+] ATPase 100kD subunit 2)
- pho (pleiohomeotic)
- CDK2AP1 (CDK2-associated protein 1)
- Arp8 (Actin-related protein 8)
- Bicra (BRD4 interacting chromatin remodeling complex associated protein)
- dom (domino)
- Act5C (Actin 5C)
- simj (simjang)
- Arp6 (Actin-related protein 6)
- Vha14-2 (Vacuolar H[+] ATPase 14kD subunit 2)
- CG14671 (uncharacterized protein)
- Chd3 (Chd3)
- CG11269 (uncharacterized protein)
- Vha68-2 (Vacuolar H[+] ATPase 68 kDa subunit 2)
- Arp5 (Actin-related protein 5)
- HDAC1 (Histone deacetylase 1)
- CG9592 (uncharacterized protein)
- Vha36-3 (Vacuolar H[+] ATPase 36kD subunit 3)
- CG10555 (uncharacterized protein)
- RNASEK (Ribonuclease kappa)
- VhaAC39-2 (Vacuolar H[+] ATPase AC39 subunit 2)
- YL-1 (YL-1)
- Nubp1 (NUBP iron-sulfur cluster assembly factor 1)
- Vha16-2 (Vacuolar H[+] ATPase 16kD subunit 2)
- Chrac-14 (Chromatin accessibility complex 14kD protein)
- Brd8 (Bromodomain containing 8)
- Brd7-9 (Bromodomain containing 7/9)
- Caf1-55 (Chromatin assembly factor 1, p55 subunit)
- VhaM9.7-c (Vacuolar H[+] ATPase M9.7 subunit c)
- Bap60 (Brahma associated protein 60kD)
- Acf (ATP-dependent chromatin assembly factor large subunit)
- Snr1 (Snf5-related 1)
- CG11970 (uncharacterized protein)
- VhaM9.7-b (Vacuolar H[+] ATPase M9.7 subunit b)
- MEP-1 (MEP-1)
- CG31917 (uncharacterized protein)
- Act42A (Actin 42A)
- VhaM9.7-d (Vacuolar H[+] ATPase M9.7 subunit d)
- BigH1 (Histone H1 variant BigH1)
- Vha100-3 (Vacuolar H[+] ATPase 100kD subunit 3)
- d4 (d4)
- VhaSFD (Vacuolar H[+]-ATPase SFD subunit)
- MTA1-like (Metastasis associated 1-like)
- Vha100-5 (Vacuolar H[+] ATPase 100kD subunit 5)
- Vha100-4 (Vacuolar H[+] ATPase 100kD subunit 4)
- CG10395 (uncharacterized protein)
- MRG15 (MORF-related gene 15)
- Vha36-2 (Vacuolar H[+] ATPase 36kD subunit 2)
- mor (moira)
- Vha44 (Vacuolar H[+] ATPase 44kD subunit)
- VhaAC45RP (VhaAC45-related protein)
- rept (reptin)
- Vha16-4 (Vacuolar H[+] ATPase 16kD subunit 4)
- VhaAC39-1 (Vacuolar H[+] ATPase AC39 subunit 1)
- dikar (dikar)
- Vha55 (Vacuolar H[+]-ATPase 55kD subunit)
- Vha14-1 (Vacuolar H[+] ATPase 14kD subunit 1)
- Nubp2 (NUBP iron-sulfur cluster assembly factor 2)
- Vha16-5 (Vacuolar H[+] ATPase 16kD subunit 5)
- Vha26 (Vacuolar H[+]-ATPase 26kD subunit)
